Organism: Homo sapiens
Source: miEAA, NPInter mature

microRNAs (13):
hsa-miR-15b-5p, hsa-miR-16-1-3p, hsa-miR-195-3p, hsa-miR-199a-5p, hsa-miR-199b-5p, hsa-miR-214-5p, hsa-miR-219a-5p, hsa-miR-223-3p, hsa-miR-330-3p, hsa-miR-424-5p, hsa-miR-497-3p, hsa-miR-503-3p, hsa-miR-892c-3p

microRNA set: NONHSAG016027
